Organism: Mus musculus
Source: Gene Ontology annotations
Aspect: molecular function
Evidence codes: IBA biological aspect of ancestor; IEA electronic annotation; IMP mutant phenotype; ISO sequence orthology

Genes annotated directly (2):
- Il10ra: enables, IBA; ISO; IEA
- Il10rb: enables, IMP PMID:9463407; IBA

GO term: interleukin-10 receptor activity
Combining with interleukin-10 and transmitting the signal from one side of the membrane to the other to initiate a change in cell activity.
Identifier: GO:0004920
Synonyms: IL-10 receptor activity; IL-10R
Parent terms: is a cytokine receptor activity
